regulation of i-kappab kinase/nf-kappab signaling
Homo sapiens, Harmonizome dataset GO Biological Process Annotations

Any process that modulates I-kappaB kinase/NF-kappaB signaling. (Gene Ontology, GO_0043122)

Link: http://amigo.geneontology.org/amigo/term/GO:0043122
Set type: biological process
Association: gene-biological process associations from curated gene annotations
Measurement: association by literature curation

Genes (217):
PER1, STAT1, TRAF3IP2, TNF, APOL3, TNFSF11, TAB2, RORA, BRD4, S100A13, RBCK1, TRIM25, TNFSF14, SHARPIN, IL23A, ABL2, S100A12, C1QTNF3, TGM2, SLC35B2, TRIM8, ABL1, CCR7, BCL10, TFG,
SECTM1, PIM2, NLRP12, CXXC5, TLR4, TLR9, ANGPT1, EEF1D, ECT2, CARD8, MAP3K14, FKBP1A, RNF31, EDAR, MUL1, UBD, NLRX1, RHOA, FBXW11, ZDHHC13, RIPK2, ZDHHC17, LTBR, RHOH, FADD,
LITAF, TRIM32, MALT1, NFKBID, GSTP1, C18orf32, PYCARD, IL1A, TRIM38, CTH, PRKD1, ZMYND11, DDRGK1, CLEC6A, CASP8, TRIM13, TIRAP, CARD11, TNIP1, LTF, CARD19, TLR3, ZFAND6, FAF1, TSPAN6,
GREM1, OLFM4, ANKRD17, TLE1, MAVS, IKBKB, EDA, TRIM62, BTRC, LGALS9, BCL3, NLRP3, RPS27A, CTNNB1, TLR2, CARD9, SLC44A2, PRKCB, CANT1, REL, IL18R1, UBC, UBB, PRKN, IL10,
PPM1B, CASP1, TNFSF10, FLNA, HMOX1, PELI1, OTUD7B, F2R, BMP7, ADIPOQ, LGALS1, IL18, NLRC3, AJUBA, HTR2B, ECM1, TNFAIP3, BIRC3, NUP62, DAB2IP, LPAR1, PRKCE, WLS, CASP10, PRDX1,
TNIP3, CCL21, TNFRSF19, PDPK1, IRAK1, NFKBIA, GOLT1B, PPP5C, IKBKG, BST2, TRIM5, TRAF6, FYN, TERF2IP, TRIM22, UACA, NDFIP1, MAP3K7, TLR6, SPHK1, ASH1L, OPTN, MTDH, F2RL1, MIER1,
MAP3K3, TLR7, UBE2N, NLRP6, CD40, FASLG, SLC20A1, TNFRSF1A, RIPK1, CCL19, CD36, NEK6, SIRT1, GJA1, CCDC22, ESR1, TRIM59, PTGS2, MIB2, CHUK, TNIP2, NDFIP2, S100A4, HSPB1, TBK1,
VAPA, TRADD, TRIP6, IL1B, IL33R, CC2D1A, PLEKHG5, TRAF5, TICAM1, PPM1A, ATP2C1, G3BP2, RELA, NOD1, SQSTM1, BIRC2, CYLD, TMEM101, IL12B, RHOC, CAPN3, S100B, PELI2, CD27, TMEM9B,
PLK2, UNC5CL, LURAP1, IRAK4, TNFRSF10B, PINK1, SHISA5, MYD88, UBA52, PSMD10, TMED4, NOD2, IKBKE, MID2, GPRC5B, CFLAR, IRF3
